# L-tyrosine catabolic process

Organism: Macaca mulatta
Source: Gene Ontology annotations
Aspect: biological process
Evidence codes: IBA biological aspect of ancestor; IEA electronic annotation

The chemical reactions and pathways resulting in the breakdown of L-tyrosine.

Genes annotated directly (5):
- FAH (fumarylacetoacetate hydrolase): involved in, IEA; IBA
- HGD (homogentisate 1,2-dioxygenase): involved in, IEA
- HPD (4-hydroxyphenylpyruvate dioxygenase): involved in, IBA; IEA
- IL4I1 (interleukin 4 induced 1): involved in, IEA
- TAT (tyrosine aminotransferase): involved in, IBA; IEA

Identifier: GO:0006572
Synonyms: tyrosine breakdown; tyrosine catabolism; tyrosine degradation
Parent terms: is a amino acid catabolic process; is a aromatic amino acid catabolic process; is a proteinogenic amino acid catabolic process
